# ALG10

Organism: Homo sapiens
Source: miEAA, miRTarBase mature

microRNAs (2):
- hsa-miR-215-5p
- hsa-miR-192-5p
